Organism: Caenorhabditis elegans
Source: WormEnrichr library Phenotypes WormBase 2018
Set type: genes associated with a phenotype

Genes (76):
21ur-15508, acox-1.4, acs-4, acs-5, adk-1, apy-1, bah-2, calu-1, ceh-19, cha-1, cpt-6, crn-7, cst-1, cst-2, cyp-33E2, daf-1, daf-4, daf-7, daf-9, dgk-1, dop-5, drl-1, dyn-1, eat-1, eat-2,
eat-20, eat-3, eat-4, eat-6, eat-8, egl-30, egl-8, exp-2, frh-1, ftt-2, gas-1, glr-7, goa-1, H30A04.2, H41C03.1, hlb-1, hmgs-1, hsp-6, imp-2, inx-6, itr-1, kars-1, kqt-1, M03B6.4, mps-4,
nanp-1, nfi-1, nhx-2, osm-7, pbo-1, pcca-1, ser-3, ser-7, shc-1, shn-1, snt-1, spl-1, sqt-3, tkt-1, tni-4, tph-1, ulp-4, unc-10, unc-11, unc-18, unc-2, unc-26, unc-36, unc-57, Y71H2AL.2,
ZK1290.18

Gene set: pharyngeal pumping reduced WBPhenotype:0000019
